Gene list: icosanoid receptor activity
Species: Homo sapiens
Database: Harmonizome dataset GO Molecular Function Annotations
Description: Combining with an icosanoid to initiate a change in cell activity. (Gene Ontology, GO_0004953)
Link: http://amigo.geneontology.org/amigo/term/GO:0004953
Set type: molecular function
Association: gene-molecular function associations from curated gene annotations
Measurement: association by literature curation

Genes (14):
- CYSLTR1 (cysteinyl leukotriene receptor 1)
- CYSLTR2 (cysteinyl leukotriene receptor 2)
- HPGD (15-hydroxyprostaglandin dehydrogenase)
- LTB4R (leukotriene B4 receptor)
- LTB4R2 (leukotriene B4 receptor 2)
- PPARG (peroxisome proliferator activated receptor gamma)
- PTGDR (prostaglandin D2 receptor)
- PTGDR2 (prostaglandin D2 receptor 2)
- PTGER1 (prostaglandin E receptor 1)
- PTGER2 (prostaglandin E receptor 2)
- PTGER3 (prostaglandin E receptor 3)
- PTGER4 (prostaglandin E receptor 4)
- PTGFR (prostaglandin F receptor)
- TBXA2R (thromboxane A2 receptor)
